FAHFA hydrolase activity
Macaca mulatta, Gene Ontology annotations

Catalysis of the hydrolysis of the ester bond in a fatty acid ester of a hydroxy fatty acid (FAHFA), yielding a free fatty acid and a hydroxy fatty acid. FAHFAs are a class of endogenous bioactive signaling lipids in which a fatty acid is esterified to a hydroxyl group on a second fatty acid backbone.

Identifier: GO:0120573
Synonyms: fatty-acid ester of hydroxy-fatty-acid hydrolase activity
Parent terms: is a carboxylic ester hydrolase activity
Aspect: molecular function
Evidence codes: IBA biological aspect of ancestor; IEA electronic annotation

Genes annotated directly (3):
- ADTRP (androgen dependent TFPI regulating protein): enables, IBA; IEA
- AIG1 (androgen induced 1): enables, IBA; IEA
- CEL (carboxyl ester lipase): enables, IEA
